# inositol-5-diphosphate-1,2,3,4,6-pentakisphosphate diphosphatase activity

Organism: Sus scrofa
Source: Gene Ontology annotations
Aspect: molecular function
Evidence codes: IBA biological aspect of ancestor

Catalysis of the reaction: 5-diphospho-1D-myo-inositol 1,2,3,4,6-pentakisphosphate + H2O = 1D-myo-inositol 1,2,3,4,5,6-hexakisphosphate + phosphate + H+.

Genes annotated directly (2):
- NUDT4 (nudix hydrolase 4): enables, IBA
- F1RUK3: enables, IBA

Identifier: GO:0052845
Parent terms: is a inositol diphosphate pentakisphosphate diphosphatase activity
